endometrium hypoplasia
Mus musculus, Mouse Genome Informatics, Mammalian Phenotype annotations of single-gene genotypes

decrease in the number of normal cells in normal arrangement in the endometrium, typically resulting in decreased size

Identifier: MP:0009091
Synonyms: endometrial hypoplasia; hypoplastic endometrium
Parent terms: is a abnormal endometrium morphology

Genes whose perturbation gives this phenotype (2):
- Csf1 (colony stimulating factor 1 (macrophage)): Csf1<op>/Csf1<op> PMID:1887865
- Cyp27b1 (cytochrome P450, family 27, subfamily b, polypeptide 1): Cyp27b1<tm1Dgo>/Cyp27b1<tm1Dgo> PMID:11416220
